Organism: Homo sapiens
Source: Harmonizome dataset GO Biological Process Annotations 2023
Set type: biological process
Association: gene-biological process associations from curated gene annotations
Measurement: association by literature curation

Genes (82):
CHD3, HDAC11, HDAC2, TAF9, HDAC3, SIRT6, SIRT1, ING3, ING4, MSL3B, ENY2, BRD8, MBD2, TAF6L, MIER2, ACTB, SUDS3, ACTL6A, BRMS1, CHD4, TADA3, RBBP4, SIRT4, VPS72, TBL1X,
HDAC8, ATXN7L3, KAT7, GATAD2A, UBE2N, GATAD2B, TAF5L, MTA2, YEATS4, EP300, RUVBL1, EP400, EPC1, TBL1XR1, RUVBL2, CREBBP, MORF4L1, USP3, CPA4, DMAP1, MTA1, EPC2, SUPT3H, BRMS1L, PHF20L1,
HDAC6, ING5, JADE2, UBE2B, HDAC5, MBTD1, JADE3, MBD3, MIER1, KAT2B, KAT5, HDAC4, TBL1Y, JADE1, TAF12, SIRT2, RBBP7, MRGBP, MSL3, HDAC1, MTA3, TAF10, UBE2A, AURKB, TRRAP,
AURKC, YEATS2, CARM1, MEAF6, TADA2A, KAT14, MORF4L2

Set: histone modification
The covalent alteration of one or more amino acid residues within a histone protein. (Gene Ontology, GO_0016570)
Link: http://amigo.geneontology.org/amigo/term/GO_0016570
